Organism: Drosophila melanogaster
Source: Alliance of Genome Resources disease annotations
Evidence codes: IEA electronic annotation

Associated genes (1):
- Dsor1 (Downstream of raf1): implicated via orthology, IEA based on MAP2K2 (Hsa)

Disease: cardiofaciocutaneous syndrome 4
A cardiofaciocutaneous syndrome that has material basis in heterozygous mutation in the MAPK2K2 gene on chromosome 19p13.3.
Identifier: DOID:0111463
Synonyms: CFC4; MAP2K2-RELATED CONDITION
Parent terms: is a autosomal dominant disease; is a cardiofaciocutaneous syndrome
